# phosphopantothenoylcysteine decarboxylase activity (GO:0004633)

Organism: Mus musculus
Source: miEAA, GO Annotations indirect mature

microRNAs (1):
mmu-miR-1199-5p
